Organism: Nakaseomyces glabratus CBS 138
Source: Gene Ontology annotations
Aspect: biological process
Evidence codes: IEA electronic annotation

Genes annotated directly (1):
- CAGL0M01166g: acts upstream of or within, IEA

GO term: thiazole biosynthetic process
The chemical reactions and pathways resulting in the formation of a thiazole, a five-membered heterocyclic ring structure containing a sulfur in the 1-position and a nitrogen in the 3-position.
Identifier: GO:0052837
Synonyms: thiazole anabolism; thiazole biosynthesis; thiazole formation; thiazole synthesis
Parent terms: is a sulfur compound biosynthetic process; is a thiazole metabolic process
